# PMC3470785-NIHMS377161-supplement-4.pdf-1-CDK9 CDK9

Organism: Homo sapiens
Source: Enrichr library Rummagene kinases
Set type: gene sets mined from supplementary tables of open-access papers
Resource: https://rummagene.com/

Genes (29):
CDSN CDX1 CHAC1 CHCHD6 CHFR CHRNA10 CHST11 CLDN16 CNR2 COG8 COL16A1 CRABP1 CTBP1 DEF6 DHCR7 DNAJC5B DNASE1L2 DNASE1L3 DNMT3A DUSP2 ELANE EML2 ERAS ETNK2 FBLIM1
FBXO6 FES FEZ1 FGF2

Study: PMC3470785
